# regulation of translational elongation

Organism: Escherichia coli K-12
Source: Gene Ontology annotations
Aspect: biological process
Evidence codes: IDA direct assay; IEA electronic annotation; IMP mutant phenotype

Any process that modulates the frequency, rate, extent or accuracy of translational elongation.

Genes annotated directly (2):
- lit (cell death peptidase Lit): acts upstream of or within, IDA PMID:9501186
- speFL (leader peptide SpeFL): acts upstream of or within, IMP PMID:32094585 | involved in, IEA

Further genes annotated to more specific terms (6):
EF-P, ettA, hpf, mnmE, mnmG, raiA

Identifier: GO:0006448
Parent terms: is a regulation of translation
Regulates: regulates translational elongation
Child terms with annotated genes: negative regulation of translational elongation (4); regulation of cytoplasmic translational elongation (2); regulation of translational frameshifting (1)
